Organism: Homo sapiens
Source: DisGeNET, all sources
Class: Disease or Syndrome

Score 0.3 or more (29):
PARP1 ALB CAV1 CSF3 CTNNB1 EP300 HLA-A HLA-B HLA-C IFNA2 IFNG MIF NEDD4 NOS2 NUCB1 PML PSMC5 PTGER3 PTGIS RB1 VCP CUL4A CUL1 ELMO1 RBX1
CELF2 COPS5 FBXO6 DERL1

Score 0.1 to 0.3 (1):
NFKBIZ

Disease: Mycoplasma-Induced Stevens-Johnson Syndrome
UMLS: C3658301
